alpha-2B adrenergic receptor binding (GO:0031695)
Mus musculus, miEAA, GO Annotations indirect mature

microRNAs (2):
mmu-miR-34b-5p, mmu-miR-7b-5p
